# Rab protein signal transduction (GO:0032482)

Organism: Caenorhabditis elegans
Source: WormEnrichr library GO Biological Process AutoRIF Predicted zscore
Set type: genes predicted for the term from their co-expression with genes already linked to it

Genes (200):
zag-1, apa-2, lgc-56, W05H12.1, unc-41, spc-1, pll-1, lgc-39, dop-2, rpm-1, abts-3, unc-104, jac-1, unc-10, bam-2, dgk-5, rbf-1, F19C6.3, glc-3, daf-5, plc-1, Y43F8C.3, fmil-1, H10E21.5, sma-9,
nca-2, wdfy-3, ctbp-1, pde-1, kin-1, lin-14, pghm-1, tbc-16, trk-1, clh-2, unc-79, pde-3, qui-1, nep-21, plx-2, unc-13, rig-3, rpy-1, gbb-2, Y97E10AR.1, unc-2, mgl-3, B0198.3, jip-1, unc-53,
cha-1, unc-73, cmk-1, Y54G2A.26, F54C8.6, unc-70, clip-1, tag-180, cab-1, ubc-17, rab-3, atgp-1, tax-6, inx-1, unc-103, F28E10.1, hda-4, lad-2, mfsd-6, unc-7, mig-39, hif-1, pitp-1, nlr-1, gpb-1,
kin-2, ccb-1, nrsn-1, rgs-6, zfp-1, ZK287.1, trp-2, exc-7, dgk-1, unc-77, bug-1, unc-36, lin-59, tba-5, acy-1, unc-80, rhgf-1, lge-1, unc-1, F54G2.1, dmsr-8, frm-3, dep-1, che-3, gpcp-1,
seb-3, egl-19, nep-11, mapk-15, madd-4, nrx-1, ckr-2, kvs-3, gfrl-1, K05F1.6, T28D6.5, cpna-5, ldb-1, slo-1, unc-14, egl-8, cest-19, ptl-1, gpa-7, miz-1, ptp-1, C26D10.6, klp-4, cla-1, arcp-1,
eat-4, cfi-1, camt-1, prhg-1, T28D6.4, unc-44, tyra-3, pde-4, unc-43, twk-2, egl-2, dyn-1, marc-5, tbc-8, max-1, grk-2, pkc-1, ilcr-1, egl-10, unc-64, F32B5.7, DH11.5, C03H5.6, W03G11.4, cdka-1,
jnk-1, F10E7.9, jph-1, F21D12.3, syd-1, F54E4.3, ncx-4, daf-19, zfh-2, tom-1, ptp-3, Y73F8A.5, H11E01.3, dop-5, K09F5.6, C29H12.6, dgk-3, lev-10, gbb-1, nhr-1, klc-2, tpa-1, frm-8, unc-18, M03C11.1,
gogo-1, glb-25, zoo-1, sul-2, sipa-1, magi-1, madd-2, che-12, dyc-1, olrn-1, unc-9, ida-1, M02E1.1, syg-1, Y64G10A.7, mpz-1, sol-1, aex-3, rimb-1, gar-2, ZK265.7, kcnl-1, amt-3, unc-16, sad-1
